Organism: Homo sapiens
Source: miEAA, miRPathDB GO Cellular component mature

microRNAs (1):
hsa-miR-30a-3p

microRNA set: MAML1-RBP-Jkappa- ICN1 complex
